Organism: Schizosaccharomyces pombe
Source: Gene Ontology annotations
Aspect: cellular component
Further genes annotated only to more specific terms: 1940
Evidence codes: IBA biological aspect of ancestor; IEA electronic annotation

Genes annotated directly (2):
- efm6 (methyltransferase): part of, IBA
- hsp90 (Hsp90 chaperone): part of, IBA

Genes annotated directly: part of, IEA (40):
png1, seb1, paa1, rpl14, spf1, img1, sme1, png2, asr1, cph1, rad4, bye1, tif51, smg1, rpl26, act1, cph2, lsm6, spt5, mlo2, rpl6, rml2, mit1, wis1, rec14,
nto1, snt2, lsm7, mcp60, arp42, set3, asc1, snt1, smb1, tif512, lsm1, lsm3, cti6, mrpl40, lsm8

GO term: protein-containing complex
A stable assembly of two or more macromolecules, i.e. proteins, nucleic acids, carbohydrates or lipids, in which at least one component is a protein and the constituent parts function together.
Identifier: GO:0032991
Synonyms: macromolecular complex; macromolecule complex; protein containing complex
Parent terms: is a cellular_component
Child terms with annotated genes: HIR complex (4); condensin complex (5); origin recognition complex (6); gamma-tubulin complex (8); inner kinetochore (18); outer kinetochore (24); Prp19 complex (28); DNA replication factor C complex (6); transcription regulator complex (90); proteasome regulatory particle (22); eukaryotic translation initiation factor 2 complex (4); eukaryotic translation initiation factor 3 complex (11); eukaryotic translation elongation factor 1 complex (4); nascent polypeptide-associated complex (2); microtubule associated complex (23); Arp2/3 protein complex (7); cohesin complex (7); F-actin capping protein complex (2); proteasome regulatory particle, base subcomplex (10); proteasome regulatory particle, lid subcomplex (13); prefoldin complex (6); myosin complex (9); methionyl glutamyl tRNA synthetase complex (3); translation release factor complex (2); proteasome core complex, beta-subunit complex (7); proteasome accessory complex (22); nucleocytoplasmic transport complex (2); septin complex (7); Ndc80 complex (4); Rad17 RFC-like complex (5); Mis6-Sim4 complex (12); G-protein beta/gamma-subunit complex (2); mismatch repair complex (4); piccolo histone acetyltransferase complex (1); protein-DNA complex (60); DNA recombinase mediator complex (4); CAF-1 complex (3); Lsd1/2 complex (4); monopolin complex (2); TSC1-TSC2 complex (3); exomer complex (2); Sid2-Mob1 complex (2); Seh1-associated complex (8); eisosome filament (3); ESCRT complex (14); MCM complex (6); signaling receptor complex (1); RAVE complex (3); Nsk1-Dlc1 complex (2); Ski complex (3); ASAP complex (2); GATOR2 complex (5); NVT complex (3); ER membrane insertion complex (3); FAR/SIP/STRIPAK complex (6); Shu complex (2); R2TP complex (2); MCM core complex (3); RNA decapping complex (3); membrane protein complex (278)
